response to ultrasound
Macaca mulatta, Gene Ontology annotations

Any process that results in a change in state or activity of a cell or an organism (in terms of movement, secretion, enzyme production, gene expression, etc.) as a result of an ultrasonic stimulus.

Identifier: GO:1990478
Parent terms: is a response to mechanical stimulus
Aspect: biological process
Evidence codes: IEA electronic annotation

Genes annotated directly (1):
- KCNK4 (potassium two pore domain channel subfamily K member 4): involved in, IEA
